Organism: Xenopus laevis
Source: Gene Ontology annotations
Aspect: molecular function
Evidence codes: IEA electronic annotation

Genes annotated directly (2):
- mthfd1.L (methylenetetrahydrofolate dehydrogenase (NADP+ dependent) 1, methenyltetrahydrofolate cyclohydrolase, formyltetrahydrofolate synthetase L homeolog): enables, IEA
- mthfd1l.L (methylenetetrahydrofolate dehydrogenase (NADP+ dependent) 1 like L homeolog): enables, IEA

GO term: formate-tetrahydrofolate ligase activity
Catalysis of the reaction: ATP + formate + tetrahydrofolate = ADP + phosphate + 10-formyltetrahydrofolate.
Identifier: GO:0004329
Synonyms: 10-formyl-THF synthetase activity
Parent terms: is a ligase activity, forming carbon-nitrogen bonds
